Organism: Homo sapiens
Source: miEAA, miRTarBase mature

microRNAs (66):
hsa-let-7a-5p hsa-let-7b-5p hsa-let-7c-5p hsa-let-7d-5p hsa-let-7e-5p hsa-let-7f-5p hsa-let-7g-5p hsa-let-7i-5p hsa-miR-1224-3p hsa-miR-1249-3p hsa-miR-1249-5p hsa-miR-1288-5p hsa-miR-1294 hsa-miR-149-3p hsa-miR-181b-2-3p hsa-miR-181b-3p hsa-miR-202-3p hsa-miR-3126-5p hsa-miR-3179 hsa-miR-3194-5p hsa-miR-3202 hsa-miR-335-5p hsa-miR-342-5p hsa-miR-3674 hsa-miR-383-5p
hsa-miR-425-3p hsa-miR-4420 hsa-miR-4452 hsa-miR-4458 hsa-miR-4476 hsa-miR-4500 hsa-miR-4651 hsa-miR-4664-5p hsa-miR-4676-5p hsa-miR-4680-3p hsa-miR-4703-3p hsa-miR-4710 hsa-miR-4717-3p hsa-miR-4728-5p hsa-miR-4802-3p hsa-miR-504-5p hsa-miR-542-3p hsa-miR-5589-3p hsa-miR-5683 hsa-miR-575 hsa-miR-608 hsa-miR-6717-5p hsa-miR-6726-3p hsa-miR-6732-3p hsa-miR-6737-5p
hsa-miR-6746-5p hsa-miR-6747-5p hsa-miR-6771-5p hsa-miR-6785-5p hsa-miR-6797-5p hsa-miR-6812-5p hsa-miR-6819-5p hsa-miR-6858-3p hsa-miR-6875-3p hsa-miR-6875-5p hsa-miR-6876-5p hsa-miR-6883-5p hsa-miR-6890-5p hsa-miR-8053 hsa-miR-8065 hsa-miR-98-5p

microRNA set: PLCG2
